# cellular glucose homeostasis (GO:0001678)

Organism: Caenorhabditis elegans
Source: WormEnrichr library GO Biological Process GeneRIF
Set type: genes linked to the term through PubMed papers that mention both

Genes (11):
- hif-1 (Hypoxia-inducible factor 1;PAS domain-containing protein)
- gsy-1 (Glycogen)
- hmit-1.1 (Proton myo-inositol cotransporter hmit-1.1)
- hmit-1.2 (Proton myo-inositol cotransporter hmit-1.2)
- ire-1 (Serine/threonine-protein kinase;non-specific serine/threonine protein kinase)
- glod-4 (Glyoxalase 1)
- sod-3 (Superoxide dismutase)
- gspd-1 (Glucose-6-phosphate 1-dehydrogenase)
- ipla-1 (Intracellular phospholipase A1)
- ins-7 (Insulin-like peptide 7;putative insulin-like peptide beta-type 4)
- hsp-4 (Endoplasmic reticulum chaperone BiP homolog;Heat shock 70 kDa protein D)
